NAV2
Homo sapiens, miEAA, NPInter mature

microRNAs (11):
- hsa-miR-128-3p
- hsa-miR-150-3p
- hsa-miR-151a-3p
- hsa-miR-16-1-3p
- hsa-miR-216a-3p
- hsa-miR-27a-3p
- hsa-miR-27b-3p
- hsa-miR-30c-1-3p
- hsa-miR-30c-2-3p
- hsa-miR-3192-5p
- hsa-miR-3681-3p
